microRNA set: nucleotide-activated protein kinase complex (GO:0031588)
Species: Mus musculus
Database: miEAA, GO Annotations indirect mature

microRNAs (40):
mmu-miR-101b-3p, mmu-miR-1192, mmu-miR-124-3p, mmu-miR-129-5p, mmu-miR-136-5p, mmu-miR-144-3p, mmu-miR-149-5p, mmu-miR-15a-5p, mmu-miR-204-5p, mmu-miR-207, mmu-miR-211-5p, mmu-miR-291b-3p, mmu-miR-3057-3p, mmu-miR-3065-5p, mmu-miR-324-3p, mmu-miR-329-3p, mmu-miR-335-3p, mmu-miR-335-5p, mmu-miR-340-5p, mmu-miR-3473c, mmu-miR-34b-5p, mmu-miR-350-3p, mmu-miR-362-3p, mmu-miR-362-5p, mmu-miR-425-5p,
mmu-miR-451a, mmu-miR-466d-5p, mmu-miR-466i-5p, mmu-miR-466k, mmu-miR-466l-5p, mmu-miR-466q, mmu-miR-495-3p, mmu-miR-592-5p, mmu-miR-669b-5p, mmu-miR-669f-3p, mmu-miR-669n, mmu-miR-692, mmu-miR-712-5p, mmu-miR-875-5p, mmu-miR-9-5p
